Organism: Macaca mulatta
Source: Gene Ontology annotations
Aspect: biological process
Evidence codes: IEA electronic annotation

Genes annotated directly: involved in, IEA (4):
- SLC28A2 (solute carrier family 28 member 2)
- SLC29A2 (solute carrier family 29 member 2)
- SLC29A3 (solute carrier family 29 member 3)
- SLC29A4 (solute carrier family 29 member 4)

GO term: adenosine transport
The directed movement of adenosine, adenine riboside, into, out of or within a cell, or between cells, by means of some agent such as a transporter or pore.
Identifier: GO:0032238
Parent terms: is a nucleoside transport
